Arterial ec, Lymph node
Mus musculus, singleCellBase

Subtypes: Arterial ec (pre-art)
Papers: A molecular map of murine lymph node blood vascular endothelium at single cell resolution
Tissue: Lymph node

Markers, PMID 32732867 (6):
Bmx, Depp1, Gja4, Gja5, Gkn3, Sox17
